NEUROEPITHELIOMA CELL
Homo sapiens, Enrichr library TISSUES Curated 2025

Set type: genes or proteins expressed in a tissue or cell type
Resource: https://tissues.jensenlab.org/Search

Genes (9):
IFT88, APCDD1, PUDP, ZNF512, CES4A, ELMO2, HROB, PRXL2B, PRMT8
